nucleoside diphosphate kinase activity
Saccharomyces cerevisiae S288C, Gene Ontology annotations

Catalysis of the reaction: ATP + nucleoside diphosphate = ADP + nucleoside triphosphate.

Identifier: GO:0004550
Synonyms: nucleoside-diphosphate kinase activity
Parent terms: is a phosphotransferase activity, phosphate group as acceptor; is a nucleobase-containing compound kinase activity
Aspect: molecular function
Evidence codes: IBA biological aspect of ancestor; IDA direct assay; IEA electronic annotation; IMP mutant phenotype; RCA reviewed computational analysis

Genes annotated directly (2):
- CDC8 (bifunctional thymidylate/uridylate kinase): enables, IDA (has input dTDP) PMID:19540237; IMP (has input dTDP) PMID:19540237
- YNK1 (nucleoside diphosphate kinase): enables, IDA PMID:12472466; IDA PMID:5793714; IEA; IBA; 20 more
